GOBP_POSITIVE_REGULATION_OF_TOLL_LIKE_RECEPTOR_9_SIGNALING_PATHWAY
Mus musculus, MSigDB 2026.2.Mm, GO biological process

positive regulation of toll-like receptor 9 signaling pathway

Exact source: GO:0034165

Members (15):
- Adcy7 (adenylate cyclase 7)
- Cd300ld3 (CD300 molecule like family member D3)
- Egfr (epidermal growth factor receptor)
- Hmgb1 (high mobility group box 1)
- Lyn (Lyn proto-oncogene, Src family tyrosine kinase)
- Msr1 (macrophage scavenger receptor 1)
- Ptpn22 (protein tyrosine phosphatase, non-receptor type 22 (lymphoid))
- Rsad2 (radical S-adenosyl methionine domain containing 2)
- Rtn4 (reticulon 4)
- Slc15a4 (solute carrier family 15, member 4)
- Syk (spleen tyrosine kinase)
- Tasl (TLR adaptor interacting with endolysosomal SLC15A4)
- Tlr9 (toll-like receptor 9)
- Treml4 (triggering receptor expressed on myeloid cells-like 4)
- Zdhhc3 (zinc finger, DHHC domain containing 3)
